Set: No annotation - 4
Species: Homo sapiens
Database: Harmonizome dataset CM4AI U2OS Cell Map Protein Localization Assemblies
Set type: biological term
Association: protein-biological term associations from integrated AP-MS interactions and IF imaging
Measurement: association by data aggregation

Genes (104):
ALDH1A3, ALOX12B, ANXA9, APOA1, ARMCX3, ATAD5, ATF7IP, AZGP1, BICD2, BRCA2, CASP1, CCDC107, CCDC90B, CD207, CES2, CHRNA3, CKB, CLDND1, CLIC3, CLINT1, CPE, CPM, CRABP2, CREG1, CRYBG1,
CST3, CTSC, CTSH, CTSL, CTSV, DEF8, DMBT1, DMKN, DNPH1, DOCK6, DOCK8, DOK2, DSC3, DUSP14, ECM1, EPHX2, EPS8L2, EVPL, FCGBP, GAREM1, GLUL, GTF2A1, GTF2A2, HAL, HEY1,
HRNR, HSPA4L, HSPB8, IL36G, IMPA2, JPH3, KLK6, KYAT3, LGALSL, LOC102724023, LRCH1, LSMEM2, MAB21L4, MANSC1, MYO1E, NAA15, NAPRT, NDRG2, NLRP10, OLFM4, PCDHB16, PHGDH, PLA2G4D, PLS3, POF1B,
PPL, PRKACG, RAD17, RFC2, RFC3, RFC5, RPL7L1, RSRP1, SCEL, SCO2, SELENOM, SERPINB7, SLC19A1, SLC35F6, SMPD2, SND1, SPTBN2, SSX4B, SULT2B1, TALDO1, TBPL1, TCEAL9, TCHP, TFAP2D, TOX4,
TRIM29, VHL, YOD1, ZG16B
